GO term: regulation of viral genome replication
Species: Macaca mulatta
Database: Gene Ontology annotations
Description: Any process that modulates the frequency, rate or extent of viral genome replication.
Identifier: GO:0045069
Parent terms: is a regulation of viral life cycle
Regulates: regulates viral genome replication
Child terms with annotated genes: positive regulation of viral genome replication (25); negative regulation of viral genome replication (46); regulation of single stranded viral RNA replication via double stranded DNA intermediate (10)
Aspect: biological process
Evidence codes: IEA electronic annotation; ISS sequence or structural similarity

Genes annotated directly (2):
- BCL2 (BCL2 apoptosis regulator): involved in, IEA
- PPIA (peptidylprolyl isomerase A): involved in, IEA; ISS

Further genes annotated to more specific terms (68):
- A0A1D5RHF9
- ADAR (adenosine deaminase RNA specific)
- ADARB1 (adenosine deaminase RNA specific B1)
- AICDA (activation induced cytidine deaminase)
- APOBEC3A (apolipoprotein B mRNA editing enzyme catalytic subunit 3A)
- APOBEC3B (apolipoprotein B mRNA editing enzyme catalytic subunit 3B)
- APOBEC3G (apolipoprotein B mRNA editing enzyme catalytic subunit 3G)
- APOBEC3H (apolipoprotein B mRNA editing enzyme catalytic subunit 3H)
- ATG7 (autophagy related 7)
- BECN1 (beclin 1)
- BST2 (bone marrow stromal cell antigen 2)
- CCL5 (C-C motif chemokine ligand 5)
- CXCL8 (C-X-C motif chemokine ligand 8)
- DDB1 (damage specific DNA binding protein 1)
- DDX3X (DEAD-box helicase 3 X-linked)
- EIF2AK2 (eukaryotic translation initiation factor 2 alpha kinase 2)
- F6ZD87
- F6ZD94
- FAM111A (FAM111 trypsin like peptidase A)
- FKBP6 (FKBP prolyl isomerase family member 6 (inactive))
- GBP7 (guanylate binding protein 7)
- HACD3 (3-hydroxyacyl-CoA dehydratase 3)
- HMGA2 (high mobility group AT-hook 2)
- IFI16 (interferon gamma inducible protein 16)
- IFIT1 (interferon induced protein with tetratricopeptide repeats 1)
- IFIT5 (interferon induced protein with tetratricopeptide repeats 5)
- IFNB1 (interferon beta 1)
- ILF3 (interleukin enhancer binding factor 3)
- INPP5K (inositol polyphosphate-5-phosphatase K)
- ISG15 (ISG15 ubiquitin like modifier)
- ISG20 (interferon stimulated exonuclease gene 20)
- LARP1 (La ribonucleoprotein 1, translational regulator)
- LOC697687
- LOC720763 (interferon-induced transmembrane protein 3-like)
- MAVS (mitochondrial antiviral signaling protein)
- MX1 (MX dynamin like GTPase 1)
- N4BP1 (NEDD4 binding protein 1)
- NOTCH1 (notch receptor 1)
- NR5A2 (nuclear receptor subfamily 5 group A member 2)
- OAS1 (2'-5'-oligoadenylate synthetase 1)
- OAS2 (2'-5'-oligoadenylate synthetase 2)
- OAS3 (2'-5'-oligoadenylate synthetase 3)
- OASL (2'-5'-oligoadenylate synthetase like)
- PABPC1 (poly(A) binding protein cytoplasmic 1)
- PDE12 (phosphodiesterase 12)
- PKN2 (protein kinase N2)
- PLSCR1 (phospholipid scramblase 1)
- PPIE (peptidylprolyl isomerase E)
- PPIH (peptidylprolyl isomerase H)
- PROX1 (prospero homeobox 1)
- RAD23A (RAD23 homolog A, nucleotide excision repair protein)
- RNASEL (ribonuclease L)
- RSAD2 (radical S-adenosyl methionine domain containing 2)
- SHFL (shiftless antiviral inhibitor of ribosomal frameshifting)
- SLPI (secretory leukocyte peptidase inhibitor)
- SQSTM1 (sequestosome 1)
- SRPK1 (SRSF protein kinase 1)
- SRPK2 (SRSF protein kinase 2)
- STAU1 (staufen double-stranded RNA binding protein 1)
- TARBP2 (TARBP2 subunit of RISC loading complex)
- TMEM39A (transmembrane protein 39A)
- TNF (tumor necrosis factor)
- TOP2A (DNA topoisomerase II alpha)
- TOP2B (DNA topoisomerase II beta)
- TRIM5 (tripartite motif containing 5)
- TRIM6 (tripartite motif containing 6)
- ZC3HAV1 (zinc finger CCCH-type containing, antiviral 1)
- ZNFX1 (zinc finger NFX1-type containing 1)
